Organism: Homo sapiens
Source: Harmonizome dataset Klijn et al., Nat. Biotechnol., 2015 Cell Line Gene Expression Profiles
Set type: cell line
Association: gene-cell line associations by differential expression of gene across cell lines
Measurement: gene expression by RNA-seq

High expression (678):
TOP2A, SMARCE1, LRIG3, IQCK, PIGW, VPS41, KRT10-AS1, LIPH, STARD3, PSMD3, ASTE1, CLTRN, MAP3K13, PLSCR1, FAM135A, ATP2C1, CAST, WIPF2, ORMDL3, TCAP, MAK16, TTI2, GGNBP2, MAGT1, CLIP4,
GRB7, POFUT3, CDC6, MYOM1, PTPRB, ONECUT2, CASC3, LOC100505620, PMEPA1, PURB, CDR2, VEZT, MLF1, EHHADH-AS1, SKIL, TADA2A, MIR4657, F2RL1, RANBP17, NECTIN3, FOSB, PGAP3, TM2D2, THRA, SPC25,
KRT10, LCA5, INSIG2, RP2, SLC9A6, MRPL45, EFNA5, RAB11FIP1, MED24, GSDMB, SLC1A1, SLC12A2-DT, E2F3, EHHADH, MICB, MIEN1, GSPT2, CARMIL1, TNFRSF11A, RYK, GMCL1, ACACA, FRRS1, ERBB2, GMNN,
TPGS2, MSL1, TMEM41A, ARK2N, OTUB2, GALNT4, CMTM6, POC1B-GALNT4, CTNNA1, SLC9A7, DDX52, MACF1, ANKLE2, RBMXL1, MYADM, TMEM182, MED1, ANXA11, TSPAN6, EFCAB14-AS1, FBXO28, FLJ23867, TLCD4, CLMN, MICA,
HMGCR, REEP3, SRFBP1, MBP, PARD6B, DSG2, MIR4728, FBXL20, AP1S3, RASA1, FEM1C, RAPH1, LOC100131347, TMEM167A, TLCD4-RWDD3, MED7, NCK1, RASSF3, CD59, ANXA4, FCHO2, PACSIN2, ZBTB9, CWC25, FGD6,
ELOVL7, PLS1, NEK11, STIL, NFE2L3, SPOCK2, RARA, PSMB3, PPP2R3A, MMGT1, C1GALT1, HSPA1A, ANKRD31, HSPA1B, ARHGAP18, UBE2D1, THAP10, CEP70, SOAT1, TM4SF1, FA2H, ARHGEF28, PIGN, ASCC1, VPS4B,
MTAP, APOL1, ADAM10, LAMC2, RIOK3, AP3B1, REPS2, GPRC5B, CMTM1, ADAM9, LURAP1L, NSA2, LRRC8B, NIPAL1, HSP90AB1, ARMCX5, IL1RAP, CFLAR-AS1, FNBP1L, SGMS2, NPC1L1, EFR3A, SOX9, RARRES1, ANXA2,
MYO6, GTF2H4, CCDC192, GAREM1, CRYZ, EZR, PJA1, TRNP1, KIF13B, PRRG4, IDI2, MICU1, ACOT13, RAC1, CFB, FAM3C, GMPS, RNF13, CANX, RASGRF2, NCEH1, C5orf15, RELCH, CCN2, HSPA1L,
RPL19, RAB21, ATF3, PLEKHB1, C6orf62, GDE1, PPP1R3B, SATL1, APOOL, CHMP4B, CMTM7, STK39, MNS1, MISFA, G3BP1, TSN, PLPBP, MYL12B, LITATS1, SNORD103B, EPB41L2, BCO2, PLAU, MANSC1, ZNF765,
YIPF6, GSDMA, OCLN, EEPD1, PLAAT3, TMEM51-AS1, HHEX, SLC60A1, DUSP14, ECT2, TMX3, EFCAB14, MEX3C, PIGA, UBLCP1, COMMD2, BAG4, XRCC4, LSM5, POC1B, BBS10, KCTD1, PSMA2, SLC12A2, FNDC3B,
TMEM169, COMMD10, FOS, HSP90AB2P, PTPRK, PDCD10, LTA4H, AKTIP, LOC100287290, MACROD2, POU5F1, LSM1, EHF, SEMA7A, DCUN1D1, ATMIN, SNORD67, SPTY2D1, PIK3R4, SCAMP1, C18orf32, ACP6, RAB11A, LASP1, RAB9A,
GBP3, CDK12, FAM149B1, VPS35, RBMS2, ANXA2P2, LOC728024, KIAA1671, ORC4, POLK, ITGB8, IER3IP1, POLR1F, C6orf47, ZNF888, RWDD3, ZCCHC2, RPGRIP1L, TMED2, GALNT1, ANXA7, DHX36, C10orf55, SP110, SLC2A12,
SPOPL, PCGF2, SOCS6, KPNA4, NEK7, PCYOX1L, ALG6, RPL23, MAPRE1, ERLIN2, GTF2B, LSR, TFCP2L1, CHRNA5, OSBPL3, ANKS1A, SYNRG, ITGB1, MISO1, GLIS3, IFT70A, DEPDC1B, CERT1, CCDC6, B3GALT4,
CSE1L, HDAC9, TIPARP, NR1D1, MIR4720, LMAN1, CD2AP, RAPGEF5, NUP37, CLINT1, ZSCAN32, TMEM51, RDH11, FXR1, ATP6AP2, SERPINB8, MIR3198-2, ZNF321P, MIR4647, MFN1, SEC14L2, U2SURP, TNFRSF21, ERAP2, ARL1,
SLC35D4, MIGA1, CASK, RAB3IP, CDC50A, SPATS2L, ACVR1, HSPA4, LIF, KNOP1, TXNL1, ZNF816-ZNF321P, SUMO1, WWTR1, NEDD4L, PP2D1, CMTR2, LOC100130746, TMEM41B, BCL10, ARHGAP26, TGFA, VPS26A, QTMAN, CXADR,
EIF3CL, MECOM, PPP2CA, DBNDD2, SYS1-DBNDD2, PIK3AP1, NME7, SCYL2, LY75-CD302, MCU, TRUB1, CENPU, LSM2, LNPEP, MYO1E, TBC1D15, CCZ1B, YTHDF2, ACSM3, AATF, RPL19P12, DUSP1, KCND1, PKN2, YWHAB,
LETM2, VPS37B, RABGAP1L, SEPTIN7, NUS1, UTP15, AGGF1, LOC643387, HDAC8, HERPUD2, TIMM21, JAG1, PLEKHA3, HOMER1, GINS4, REEP5, SNX2, SH3BGRL2, PVR, NF2, DIPK2A, RTKN2, UBE2D2, TBC1D8B, ZNF614,
HS2ST1, MUC6, RNF145, GCA, RAB5A, BTF3L4, ZNHIT6, SELENOT, CAPN12, PDGFB, TBCCD1, IFT70B, ANAPC16, MTHFS, MYO5B, MOCS3, CYSTM1, SMAP1, HYKK, MLLT6, NUDT12, PGCKA1, RPA3, ST20-MTHFS, MACIR,
AHR, SLC41A3, IDI2-AS1, NLRC4, AMMECR1, FAR1, MBTPS2, GJD3, ETF1, CEACAM19, INO80C, DNAJB11, MECR, UBE2B, NEDD1, C7orf25, NETO2, CNOT7, PFKFB3, CDC42SE2, EFCAB11, CKLF, PRKCI, AP2B1, SNX13,
SLC44A4, FGD4, NRBF2, JKAMP, PPP2CB, HSD17B4, SUCO, CSRNP1, PJA2, DNAJC10, RP9, FIGNL1, SPIRE1, MRPL47, LOC100652758, PIGK, CISD3, IQCE, PPTC7, LEPROTL1, ARMC8, CETN2, ATOX1, NELFE, IFIH1,
HYCC2, CKLF-CMTM1, UEVLD, TNFSF10, PDGFC, APOL2, HSP90AB3P, HES1, ATP5F1EP2, ZNF473, ADAM17, SLC33A1, MAFF, RARB, RASA2, LMBRD1, BPGM, VWA7, ZNF268, CSNK1G3, RAB12, GULP1, ACO1, MRPL3, ESCO2,
CDC5L, ATXN1L, MIR4700, DPP8, CACNB1, LINC03040, FBXO15, KBTBD2, HIP1R, TSSK2, RNF111, ZNF180, CRPPA, MTCL1, ASH2L, KCNMB4, ZDHHC2, CMPK1, ATP13A3, SNRK, TK2, NHLH1, EGR1, METTL18, BRF2,
DCTN5, TMTC3, PLEKHM1, CDKAL1, NT5DC1, ZNF649, LYSMD3, CLIC1, LPAR6, MRPS17, KLF6, PPP1R15A, ROR1, F3, MAT2B, PLAAT4, HMGN5, C12orf75, SAMD9, LOC257396, SELENOF, PNPO, RAB5C, SKIC3, ZDHHC21,
ZNF140, RNF122, LITAF, SLC45A3, SGPP2, LASP1NB, RLIM, LAMC1, INPP4B, LAMA3, TNIP1, WAC-AS1, LDAF1, LOH12CR2, SKAP2, ALDH1A3, DDX50, TRMT5, ACP7, IRAK2, TMCC1, TFPI, PRSS12, PFDN6, ADGRG4,
SNRPC, CDC42, STK17A, TAPBP, PRPS2, ZNF385C, MINDY2, LRRFIP1, ATXN7L3B, SLC38A9, PLXDC1, SLC30A6, MSMO1, ZNF816, RASAL1, VMA21, PTGER4, ORMDL2, MYRF, SUMO1P3, CD46, CCDC148, ZNF12, CFAP20, CHMP1B,
CCT2, TMEM106B, TBXAS1, PECR, NUDT3, GLUD2, EME1, ZNF605, CTSC, ZNF34, RNF11, GDPGP1, LRRC20, CSPG5, VILL, ORC3, ACTL6A, UBE2Q2, BABAM2, FLJ45513, SQLE, ZNF532, ZDHHC9, TMC7, DDHD2,
PIK3R1, NEB, TMED7, TXNDC9, USP8, KCNN4, CDK1, FGFR4, RALA, ABCD3, RIC8B, SPRING1, C16orf46, MET, GAS2L3, LLPH, PRKAR2A-AS1, TBC1D22B, LGALS4, STARD3NL, PTBP2, ARL4A, GPBP1, C3orf52, LDLRAD2,
ILRUN, TFAM, KDELR2

Low expression (886):
CDAN1, SERF2, SERINC4, LSMEM1, SERF2-C15ORF63, LOC100507316, PODNL1, MFAP1, MIR1282, CARS2, YJU2B, KAT14, ZNF414, SPEF1, LOC100131655, EXOSC3, VPS18, PMS2P5, GRK4, ZFYVE19, RASA4B, PCBP1-AS1, P2RY11, LOC100289561, FZR1,
NDUFB7, ABHD17A, SRP14, H2AC20, PPAN-P2RY11, STAG3L2, TRIR, WHAMMP1, CHRNB2, LOC646471, MAPKBP1, CSAD, TARBP2, DNAJC17, LAMTOR4, LOC399900, HERC2, ZNF436-AS1, UPF3A, PMS2P2, ZNF653, NXT1, MRPL34, DCAF10, PHPT1,
MIR4658, CRNKL1, NAPB, RAD51-AS1, MEPCE, NAA38, ZNF511, HSPB6, LDB3, DUS3L, MED16, USE1, RSRP1, PMS2P3, CCDC183, COQ4, ZFR2, TRAPPC14, COPE, TREX2, ODAD3, FAN1, QTRT1, MYL5, EPS15L1,
HEATR6, MBD3, MAU2, TMPRSS9, PET117, NDUFA11, CCDC124, KANK3, PLD2, RAB11B-AS1, GZF1, SRRM2-AS1, SPPL2B, TIMM29, REX1BD, SLX9, LOC100506124, POLR3F, SLC49A3, C19orf53, CYB5D2, VPS39, LDB1, RPUSD2, ARID3A,
UBAC1, ANKRD24, NPB, NSUN5P2, SSNA1, CACTIN-AS1, ZSCAN29, NOTUM, SAFB, DYNLT2, RTF1, UPF1, SUGP1, SCARF1, WDR83, RASA4, STPG3-AS1, PPAN, RANBP3, GADD45GIP1, ATG4D, HECTD3, SHBG, MAP2K7, BABAM1,
EEF2, SMIM26, PCID2, AVEN, SPG11, CDC34, ANAPC2, CACTIN, PLEKHJ1, SCARNA10, RBM26, ALKBH4, LOC100508782, KXD1, ZNF425, CLPP, CREBZF, GRHPR, ZAN, LSM4, TMEM250, PIK3R2, NANP, LOC100132731, JMJD7-PLA2G4B,
GRIN3A, UBA52, CDC16, KRI1, EIF3G, MIR590, JMJD7, DCAF15, RPS15, ARRDC1-AS1, APBB3, INPP5E, ERCC6L2-AS1, NAGPA-AS1, SAFB2, GRIN2D, TCEAL8, MIR658, TFDP1, TPGS1, CCDC32, PAG1, CATSPER2, TUBGCP4, GTF2F1,
DDX49, C9orf40, LRCH4, FARSA, HDGFL2, MIR4746, A1BG, ALKBH7, MRPL4, SRP54-AS1, C19orf44, PPFIA4, TRAPPC5, ZBTB17, TACO1, TIMM44, TLK2, WDR83OS, HAUS2, LOC284009, TUBGCP3, RAVER1, MYCBP2, TOR2A, CPPED1,
ENTR1, SNHG7, MAP2K2, CROCCP2, ANKLE1, NEURL4, STRADA, HYPK, GTPBP3, ZSWIM5, KIZ, RAD23A, SLC25A45, GRIK5, MTMR10, HERC2P9, POLR2J, KDM4B, SRPK3, LINC01089, TMEM106A, LOC100130548, LRRC57, RAPSN, SPOUT1,
POM121C, FBXO10, CPSF4, MCRS1, SLC25A51, UBE3A, STXBP5-AS1, PRDM15, TUBGCP5, YJU2, ANKRD13D, FBXW5, RAB11B, ADARB1, RFX1, SNORD104, TTBK2, SEMA3F-AS1, DOHH, TAF2, LOC100505716, CELF6, ATP2B4, WDR76, METTL3,
SEC23B, KAZALD1, CARD9, KEAP1, DDX23, SUGP2, ZMYND10, HEXD, STAG3L4, TRMT1, NDUFS7, SLC9B2, GANC, PPIP5K1, B3GAT3, RPL35, C15orf62, OAZ1, SNAPC4, TMED1, LOC100505771, FAM53B, CUL4A, LCMT2, XPA,
NPFF, PIP5KL1, DHPS, ELP5, ABHD12, BAZ1B, CLTA, ZBTB5, ZNF337, ZNF789, LZTS2, DGKZ, RBM5, ECSIT, TNIP2, ARGLU1, BORCS8-MEF2B, GLI4, LINC01134, SNORD119, FBXL15, EMC4, NSUN5P1, CIRBP-AS1, DNM2,
SNHG9, KRIT1, FBXW4, ANKRD39, RPL30, OIP5-AS1, GATD3, ZNF770, SNHG29, RNASEH2C, CELF3, SIN3B, PPIEL, KLHL42, SCYL1, ARMC6, NDUFB2-AS1, LOC440600, C8orf44, SNORA65, NOP10, ITPKA, MZT2A, MAMDC4, EXOC2,
NIPA2, RMDN3, ELL, CATSPERE, PPP1R35, BORCS8, XRN2, CARM1, GNA13, BAHD1, MIR4653, CCNDBP1, MAST3, CHERP, DPH7, FAM174C, ZNF133, ASPSCR1, MED26, LINC01004, ZFPM1, MAZ, DPH1, MYO9B, SPTBN4,
TSC22D1-AS1, MIGA2, XAB2, CNTROB, TSC22D4, DLEU2, PIDD1, TBCEL, TSC1, RYR3, SNHG6, MRPL41, ELOF1, LOC100506922, SNORA17B, MYG1, AKR7A2, HTATSF1P2, ZCCHC7, POP7, NDUFA7, NRXN2, MIR943, ZZEF1, CRTC1,
ST7-OT4, MAPDA, SIRT6, PAXX, CSNK1G2, PCGF3, DDX42, KCNH4, SNHG21, NSMCE3, APBA3, MFSD11, PIAS4, OGFOD2, SEC31B, LOC100506282, UBR5, ANKRD34A, DCUN1D2, CCDC183-AS1, SLC26A6, SHPK, DLG4, INPP5K, RBM26-AS1,
ZSCAN25, DPM2, PPOX, UBXN6, ENDOG, ELMOD3, FDX2, KLB, PSMG4, SAP25, NDUFB8, FAM86DP, CITED1, TMEM87A, INO80, WDR81, BAHCC1, TIMM13, AJM1, SLC9A3, ATP5F1D, MST1P2, RNF115, DPH6-DT, ENTREP3,
LSM7, SPRN, ZNF154, E4F1, PDAP1, RCC1L, SNHG19, URM1, HMG20B, HSF4, MIR877, FBXO24, ALKBH5, PIN1, RPL36, TMEM259, CROCC, CCR10, SNORD87, PCED1A, LOC100287049, ADHFE1, COX8A, LILRB3, GINS1,
PRRC2B, GRIN3B, SGTA, ZNF655, EDRF1, ABL1, LOC692247, SLC35D1, PHF7, FAM78A, CHADL, TMEM117, ATP5MF-PTCD1, AMH, ENO4, MIR4321, CLDN15, LOC100505942, DENND1A, POM121, ZSWIM7, STRIP1, CEMP1, RPAP1, S100A1,
BOC, LINC01431, PGLS, ENO3, GTPBP8, TMEM175, ZNF668, ATP13A1, LOC100128105, HERC2P10, GET3, SCNN1D, PRDM10, TAS2R5, ZNF596, PCGF6, CATSPERQ, APOBEC2, SNED1, FLCN, TNK2-AS1, GIGYF1, WDR5, LOC730183, ARHGEF7,
BORCS7, TNPO2, TTC9C, LEO1, DDRGK1, LINC00921, TSPOAP1-AS1, ZNF837, MIR4737, CHAMP1, MZF1, SNORD102, KYAT1, JAK3, RASSF1, ERCC5, EHMT1, RBM5-AS1, LDHAL6A, TIAL1, BIVM-ERCC5, SSBP4, C9orf163, MIR1909, PMPCA,
ADAT3, MIR106B, TMC3, ZNF771, EDF1, LRWD1, IPO5, NDUFA13, MIR1226, SNORD62B, ZNF692, LYL1, PNPLA6, MGME1, PILRB, CCZ1, WASH2P, NIPSNAP3B, RNY5, RALGDS, B9D1, TMEM266, MIR93, PABIR1, INTS2,
RPS17, KNL1, TRMT10B, NDEL1, HYLS1, AP5S1, ZNF333, SNORD103A, RPP38-DT, DOT1L, HOXC6, AKAP8, FAM193A, ZNF844, C1QTNF9B, SNORA17A, TAMALIN, NAA20, NPIPA1, TECPR1, NAXD, TDRD3, WRAP73, RFXANK, LOC100505951,
LOC100288123, C21orf91-OT1, VMO1, LOC100130157, AQR, SHISAL2B, MIRLET7D, HIC1, MCM4, SRRT, TP53BP1, REXO1, FEM1A, ZNF101, FMC1, ZNF282, MRPL43, LOC646719, CAMTA2, GTPBP6, MIR3911, MRPS26, DMXL2, LETMD1, ILF3,
RNF126, TAF5, BRD4, PRR22, MIR1227, USP35, NSUN5, REXO4, PLA2G4B, TRIM32, C3orf49, DCST1, MTDH, SLC34A3, DPP9, MTRNR2L1, POLR2J2, DVL2, CFAP119, PI4KB, EFEMP2, FBXL3, BUB1B, MICU2, CCDC78,
KMT2E, NELFB, NRIP2, ZNF497, MIR3916, SMIM7, OIP5, DDX39A, KNSTRN, ANK1, POLRMT, AKNA, CDC37, SLF2, TGFB3, PKNOX1, MICOS13, SHB, SNHG20, POLD1, SLFNL1-AS1, ADI1, NICOL1, SRM, OVCA2,
EMC7, RTEL1-TNFRSF6B, HAGHL, LMNTD2, CORO6, GCDH, BRD9, ZNRF2P2, FBXW9, PCOLCE-AS1, SNORD45A, ZNF160, GTF3C5, TYK2, TRRAP, RPTOR, ITPRIP, KANSL2, C19orf38, PCNT, NSMAF, MCM3AP, TRPV1, CD160, DTD1,
LOC100630923, PNPLA7, AP3D1, PRP4K, ERCC6L2, WASH3P, RCBTB1, CIRBP, ZNF746, TEN1-CDK3, AMDHD2, UVSSA, VMAC, ACSF3, CRIPAK, LZTR1, UNC119, BGLAP, PKD1, NDUFB2, EFCAB12, CD4, KLHL17, UBAP1L, CTBP1,
TBC1D13, ZNF106, NR2C2AP, GPR137, ZFYVE28, C11orf16, PSMC5, RPS20, SLC6A16, RNF24, TMEM161A, LOC100288152, MIR5047, CDK8, TMEM268, PTBP1, CIZ1, RAD51, HTRA2, MRPS28, U2AF2, NDUFAF1, ZC3H8, SEC16A, LRRC74BNL,
SNORA67, PMM1, LINC01000, FAAP20, A1BG-AS1, HINFP, SERPINF1, HMGN2, LOC100507283, CNNM2, RTEL1, NISCH, SNHG8, PTPRA, ATP5MF, TEPSIN, UBE2J2, SNORD31, MDH2, USP20, SLC35E1, CTDSPL2, PRDM12, TPP2, NTMT1,
GAS6, FAM32A, LOC100288637, THOP1, POLL, SURF6, ZMYND19, ZBTB48, SNORD95, ANKRD16, INAFM1, NANS, DPP9-AS1, ZBTB40, LINC01547, GAS6-AS1, MIAT, FYRD1, ELAPOR1, ANO8, MIR4680, TSTD2, VPS16, GATAD2A, WDR4,
LONP1, SNORD20, LMBR1L, RPUSD4, POLR1E, CENPT, UBR1, LOC100653247, CCNT1, MRPS25, CTBP1-AS, MIR3176, SNX5, CHAF1A, AGAP3, EIF2D, ASPRV1, UCK1, NUDT22, ABCB8, EIF3J, MCM7, FAM156A, PTCD1, FANCC,
PHACTR1, AXIN2, PPFIA3, HPX, LYG1, EOLA2-DT, TNFRSF6B, RBM4B, MOB3A, UBOX5, SLC26A4, NHLRC4, ADISSP, KMT2D, UBE2O, CTAGE7P, RPL28, YWHAEP1, HPS1, MMS19, EIF3A, C8G, KATNBL1, HNRNPU, ZBTB3,
NR2C2, LYG2, RHBDL3, SCAF11, TGFBR3L, TUBA8, NPEPL1, DDX5, ZNF580, UBXN11, KLRA1P, DPP7, BORCS6, MIR17HG, PKD1P1, SLC25A11, NCKIPSD, SNORD1A, PMPCB, APMAP, ZNF767P, CCDC136, ZNF480, MCOLN1, DDR2,
RBM39, DHX30, LTBP4, MIR25, BCL7B, COX20, MIR423, LOC100506518, RPL3, UQCRBP1, SPTBN5, SCARNA2, TIRAP, VTN, LOC100130987, TRIM4, AP1M1, MUS81, SLC66A1, TEN1, RABL6, MPDU1, AAAS, MGC72080, LAG3,
JUND, ADORA2A-AS1, LOC100128077, LOC100270804, NUP188, BUD31, LOC100129148, SKA2, TRUB2, UQCRB, ZC3H13

Gene list: CALU-3
